Set: vacuolar part
Species: Homo sapiens
Database: Harmonizome dataset COMPARTMENTS Curated Protein Localization Evidence Scores
Description: Any constituent part of a vacuole, a closed structure, found only in eukaryotic cells, that is completely surrounded by unit membrane and contains liquid material. (Gene Ontology, GO_0044437)
Set type: cellular component
Association: protein-cellular component associations by integrating evidence from manual literature curation
Measurement: association by literature curation

Genes (300):
HLA-DRB5, SPPL2A, AHNAK, ABCA2, GABARAP, MEAK7, FLOT1, VPS41, VPS4B, ATP13A2, RMC1, SPPL2B, SPHK2, HLA-DRB4, HLA-DRB1, HLA-DRB3, ATP6V1B2, ZFYVE26, NCSTN, CLCN5, CLCN6, CLCN7, HLA-DPA1, GNAI3, GNAI1,
PGAP6, MAP1LC3A, ATP6V1C1, ATP6V1C2, MAP1LC3B, SLC66A1, ATP6V0D1, ATP6V0D2, HLA-DMA, CYB561A3, LAMP1, SLC30A2, M6PR, ANPEP, RRAGA, CLN3, CLN5, GNB2, GNB1, GNB4, RRAGB, VPS39, VPS35, LAMP2, DNAJC5,
ATG9A, CD1B, SLC15A3, ENPEP, AP3D1, HLA-DPB1, IFITM3, NEU1, NEU4, LITAF, VAMP8, CD1E, CD1D, GAA, RAB14, RPTOR, VPS11, VPS18, SCARB1, SCARB2, MARCHF8, MARCHF9, TMEM175, VAMP7, ATP11C,
ATP11A, SPNS1, ATP6V1H, CD68, CD63, MCOLN1, STX7, ENPP1, NAPG, RNF13, SLC44A2, RAB2A, ATP6V1A, MYL11, MYO7A, WIPI1, TMEM63A, GPLD1, SLC26A11, RDH14, ATP6V1D, ATP6V1F, GBA1, GNAQ, LAMP3,
GDAP2, ARL8A, ATP6V1G1, LAMTOR1, LAMTOR2, TPCN2, VPS33B, VPS33A, MFSD8, UBA52, STARD3NL, ARL8B, FASLG, CP, HLA-DQA1, AP3B1, HLA-DOB, HLA-DOA, LRP2, ABCB9, TPCN1, PLD1, STARD3, OCA2, TMEM192,
GPR143, ANKFY1, HPSE, SLC17A5, TMEM165, NPC1, LNPEP, HLA-DQB3, HLA-DQB1, SIDT2, VPS16, HGSNAT, MIOS, CYLC1, VASN, ABCC10, SLC2A8, STX17, DPP4, WDR11, TMEM106B, SLC35F6, SLC36A1, ATP6V0B, MTOR,
STK11IP, ECE1, SPG11, ATP6V0A2, RILP, ATP6V0A4, GNA11, EGF, CTNS, TLR3, ACP2, ACP3, HLA-DRA, DEPDC5, PDGFRB, ATP6V0C, NSF, TMEM59, PI4K2A, DAPK2, ATP6V1E1, P2RX4, SLC12A4, VTI1B, SLC29A3,
RNASET2, TMBIM1, TECPR1, RAB5C, COL6A1, TCIRG1, GABARAPL2, SLC11A2, WDR41, AP3M1, MFSD12, DNAJC13, VCAN, IDS, TXNDC5, PRELP, GUSB, GLA, AP2M1, BGN, AP1B1, AP1G1, TLR9, GC, MYO6,
NCAN, TLR8, ACR, FMOD, OSBPL1A, BCAN, TLR7, GM2A, AP1S3, HSPG2, GALNS, HLA-DQA2, DEFA1, DEFA3, GNS, CTSV, CTSS, PSAP, KERA, GLB1, AP1S2, TRIM23, DAB2, AGRN, CBLIF,
CSPG5, CSPG4, OMD, CTSF, CTSD, CTSA, GPC3, GPC2, GPC1, LGMN, DAGLB, HLA-DMB, SMPD1, HLA-DQB2, GPC4, GPC5, GPC6, CTSL, CTSK, OSTM1, AP1S1, BLOC1S1, DEFA1B, IFI30, DCN,
VMP1, MARCHF1, LMBRD1, CTSB, IDUA, LUM, CUBN, CD74, TMEM79, HYAL1, ARSA, ARSB, HEXA, HEXB, OGN, ANXA6, SLC15A4, AP1M2, AP1M1, TPP1, SDC4, SDC3, ANXA2, SGSH, SDC1,
RAB7A, ACAN, TCN2, SDC2, NAGLU, ARRB1, ASAH1, GALC, PSEN2, PSEN1, ATP6V1B1, PLEKHF1, DLD, ATP6V0A1, SBF2, ATP6V1G3, ATP6V1G2, ATG16L1, LAPTM5, MTMR2, STX8, HRG, VAC14, RPN2, SLC3A1
